Organism: Homo sapiens
Source: Harmonizome dataset DisGeNET Gene-Disease Associations
Set type: disease
Association: gene-disease associations curated from genetic association studies
Measurement: genetic association by data aggregation from genome-wide association and other genetic association studies

Genes (11):
AGGF1, CYP11B1, NBEAL2, POR, CDH23, HSD3B2, GFI1B, WAS, ATP7B, EHMT1, WIPF1

Set: Abnormality Of The Menstrual Cycle
An abnormality of the ovulation cycle. (Human Phenotype Ontology, HP_0000140)
Link: https://www.disgenet.org/browser/0/1/0/C4025888
